Set: nerve plexus
Species: Homo sapiens
Database: Harmonizome dataset TISSUES Text-mining Tissue Protein Expression Evidence Scores
Description: A plexus made up of intermingled nerve fibers. (BRENDA Tissue and Enzyme Source Ontology, BTO_0000205)
Set type: tissue
Association: protein-tissue associations from automated text-mining of biomedical literature
Measurement: association by text-mining

Genes (94):
ACHE, TAC1, CALCA, ENO2, RPE, NPY, TH, VIP, NPS, RET, BCHE, SST, GAL, DYNLT4, EDNRB, GRP, STK38, GAN, GDNF, NOL9, PPY, CHAT, NGF, CALB1, GFRA2,
PBX3, PYY, ELAVL3, DBH, CD207, SYP, SEMA3A, SLC18A3, PBX2, FZD3, DNPH1, BMP10, KLHL17, TACR3, ANO1, TMEM51, TACC3, EDN3, CFHR1, SOX8, STX1B, DECR1, GAP43, P2RX3, PLCB2,
NGFR, KRT19, KCNA1, IARS1, SSTR2, ATXN7, MARCHF7, UPK2, GCG, KRT12, BMP5, CNTLN, CCK, NTS, MAGEA4, PRMT1, SNED1, ADAR, SCNN1B, GFRA1, NTRK1, EHMT1, AQP8, TEF, HOXD13,
ARTN, TRPV1, ENTPD2, TRPV2, HEY2, FABP7, RBMS1, NEFL, NCAM1, KCNN3, GNAT3, PDYN, S100B, TPH1, NRP2, B3GAT1, MAP1LC3B, S100G, SCG5
